granulocyte colony-stimulating factor binding
Gallus gallus, Gene Ontology annotations

Binding to granulocyte colony-stimulating factor, G-CSF.

Identifier: GO:0051916
Synonyms: G-CSF binding; granulocyte colony stimulating factor binding
Parent terms: is a cytokine binding
Aspect: molecular function
Evidence codes: IEA electronic annotation

Genes annotated directly (1):
- CSF3R (colony stimulating factor 3 receptor): enables, IEA
